Organism: Mus musculus
Source: Alliance of Genome Resources disease annotations
Evidence codes: IEA electronic annotation

Associated genes (1):
- Psmb10 (proteasome (prosome, macropain) subunit, beta type 10): implicated via orthology, IEA based on PSMB10 (Hsa)

Disease: proteosome-associated autoinflammatory syndrome 5
A proteasome-associated autoinflammatory syndrome that is characterized by recurrent, polymorphic disseminated cutaneous rash with annular lesions, non-specific lymphocytic infiltration, fever, failure to thrive, persistent hepatosplenomegaly, emaciated face, long slender fingers, levated acute-phase reactants and microcytic anemia and that has material basis in homozygous mutation in the PSMB10 gene on chromosome 16q22.
Identifier: DOID:0060919
Synonyms: PRAAS5; PROTEASOME-ASSOCIATED AUTOINFLAMMATORY SYNDROME 5
Parent terms: is a autosomal recessive disease; is a proteasome-associated autoinflammatory syndrome
